GO term: auxin-activated signaling pathway
Species: Arabidopsis thaliana
Database: Gene Ontology annotations
Description: The series of molecular signals generated by the binding of the plant hormone auxin to a receptor, and ending with modulation of a downstream cellular process, e.g. transcription.
Identifier: GO:0009734
Synonyms: auxin mediated signalling; auxin signal transduction; auxin signaling
Parent terms: is a hormone-mediated signaling pathway; part of cellular response to auxin stimulus
Aspect: biological process
Evidence codes: IBA biological aspect of ancestor; IEA electronic annotation; IEP expression pattern; IGI genetic interaction; IMP mutant phenotype; ISS sequence or structural similarity; NAS non-traceable author statement; TAS traceable author statement

Genes annotated directly (65):
- ARF10 (auxin response factor 10): acts upstream of or within, IMP PMID:17672844
- BRX (DZC (Disease resistance/zinc finger/chromosome condensation-like region) domain containing protein): acts upstream of or within, IMP PMID:19037657
- SK3 (SKP1-like 3): involved in, NAS PMID:18391211
- CUL1 (cullin 1): involved in, NAS PMID:18391211
- SK5 (SKP1-like 5): involved in, NAS PMID:18391211
- PCN (Transducin family protein / WD-40 repeat family protein): involved in, IMP PMID:22158464; IBA
- RBX1 (RING-box 1): involved in, NAS PMID:18391211
- TTL3 (tetratricopetide-repeat thioredoxin-like 3): acts upstream of or within, IMP PMID:19000166
- SK8 (SKP1-like 8): involved in, NAS PMID:18391211
- AAR3 (defective in cullin neddylation protein (DUF298)): acts upstream of or within, IMP PMID:17905859
- MEO (E3 ubiquitin ligase SCF complex subunit SKP1/ASK1 family protein): involved in, NAS PMID:18391211
- NAC1 (NAC domain containing protein 1): acts upstream of or within, TAS PMID:11114891
- SK20 (SKP1-like 20): involved in, NAS PMID:18391211
- SK16 (SKP1-like 16): involved in, NAS PMID:18391211
- STV1 (Ribosomal protein L24e family protein): acts upstream of or within, IMP PMID:16227452
- PID (Protein kinase superfamily protein): acts upstream of or within, IMP PMID:10693763
- DFL1 (Auxin-responsive GH3 family protein): acts upstream of or within, IMP PMID:11169197
- B73 (molybdopterin biosynthesis CNX1 protein / molybdenum cofactor biosynthesis enzyme CNX1 (CNX1)): acts upstream of or within, IMP PMID:15710899
- SK18 (E3 ubiquitin ligase SCF complex subunit SKP1/ASK1 family protein): involved in, NAS PMID:18391211
- TIR1 (F-box/RNI-like superfamily protein): involved in, IMP PMID:18391211; NAS PMID:18391211; IBA
- SK7 (SKP1-like 7): involved in, NAS PMID:18391211
- MOB1-like (Mob1/phocein family protein): acts upstream of or within, IGI with AT4G19045 PMID:26942722
- CNX7 (co-factor for nitrate, reductase and xanthine dehydrogenase 7): acts upstream of or within, IMP PMID:15710899
- SK19 (SKP1-like 19): involved in, NAS PMID:18391211
- FKD1 (FORKED 1): acts upstream of or within, IMP PMID:12925595 | involved in, IBA
- SFR6 (sensitive to freezing 6): acts upstream of or within, IMP PMID:34895546
- SK10 (SKP1-like 10): involved in, NAS PMID:18391211
- ATG2: involved in, IMP PMID:17024182; IEA
- SK4 (SKP1-like 4): involved in, NAS PMID:18391211
- SK13: involved in, NAS PMID:18391211
- SK9 (SKP1-like 9): involved in, NAS PMID:18391211
- SKP1 (S phase kinase-associated protein 1): involved in, NAS PMID:18391211
- SK15 (SKP1-like 15): involved in, NAS PMID:18391211
- CUL2 (cullin 2): involved in, NAS PMID:18391211
- MPK1 (mitogen-activated protein kinase 1): acts upstream of or within, TAS PMID:8130795
- HLS1 (Acyl-CoA N-acyltransferases (NAT) superfamily protein): acts upstream of or within, IMP PMID:8612271 | involved in, IBA
- IBR5 (indole-3-butyric acid response 5): acts upstream of or within, IMP PMID:19000167 | involved in, IEA
- UBP14 (ubiquitin-specific protease 14): acts upstream of or within, IMP PMID:32859753
- RVE1 (Homeodomain-like superfamily protein): acts upstream of or within, IMP PMID:19805390
- SGT1B (phosphatase-like protein): acts upstream of or within, IMP PMID:12782725
- NDPK2 (nucleoside diphosphate kinase 2): acts upstream of or within, IMP PMID:15927941
- AT5G42190 (E3 ubiquitin ligase SCF complex subunit SKP1/ASK1 family protein): involved in, NAS PMID:18391211
- WOX11 (WUSCHEL related homeobox 11): acts upstream of or within, IEP PMID:24642937
- BT2 (BTB and TAZ domain protein 2): involved in, IMP PMID:17220202
- SK6 (SKP1-like 6): involved in, NAS PMID:18391211
- ABP1 (endoplasmic reticulum auxin binding protein 1): involved in, IMP PMID:41043433
- SK11 (SKP1-like 11): involved in, NAS PMID:18391211
- HAT2 (Homeobox-leucine zipper protein 4 (HB-4) / HD-ZIP protein): acts upstream of or within, IEP PMID:12492842
- ABA3 (molybdenum cofactor sulfurase (LOS5) (ABA3)): acts upstream of or within, IMP PMID:15710899
- AXR3 (AUX/IAA transcriptional regulator family protein): acts upstream of or within, TAS PMID:11283339
- SK12 (SKP1-like 12): involved in, NAS PMID:18391211
- IAA9 (indole-3-acetic acid inducible 9): acts upstream of or within, TAS PMID:11115889
- VIK (VH1-interacting kinase): acts upstream of or within, IMP PMID:19000166
- CPL2 (carboxyl-terminal domain (ctd) phosphatase-like 2): involved in, IMP PMID:18506580
- GLP9 (germin-like protein 9): involved in, IMP PMID:41043433
- ARF17 (auxin response factor 17): acts upstream of or within, TAS PMID:15829600
- SK14 (SKP1-like 14): involved in, NAS PMID:18391211
- TMK1 (transmembrane kinase 1): involved in, IMP PMID:41043433
- AFB2 (auxin signaling F-box 2): acts upstream of or within, IMP PMID:20018756 | involved in, ISS; IBA
- AT3G42830 (RING/U-box superfamily protein): involved in, NAS PMID:18391211
- SK21 (SKP1-like 21): involved in, NAS PMID:18391211
- ITPK1 (Inositol 1,3,4-trisphosphate 5/6-kinase family protein): involved in, IMP PMID:36124979
- AXR1 (NAD(P)-binding Rossmann-fold superfamily protein): acts upstream of or within, IMP PMID:7658471
- BRL2 (BRI1-like 2): acts upstream of or within, IMP PMID:19000166
- ARAC1 (RAC-like 1): acts upstream of or within, IMP PMID:15994909

Genes annotated directly: involved in, ISS; IBA (4):
AFB5 AFB4 GRH1 AFB3

Genes annotated directly: involved in, IEA (25):
- TET12 (tetraspanin12)
- TET11 (tetraspanin11)
- TET2 (tetraspanin2)
- AT1G69160 (suppressor)
- TET6 (tetraspanin6)
- AT3G13980 (SKI/DACH domain protein)
- TET17 (tetraspanin-17 protein)
- GER1
- GER3 (germin 3)
- AT1G54200 (DNA mismatch repair Msh6-like protein)
- TRN2 (Tetraspanin family protein)
- AT3G42800 (AF-like protein)
- AT5G12050 (rho GTPase-activating protein)
- TET4 (tetraspanin4)
- TET14 (tetraspanin14)
- TET13 (tetraspanin13)
- TET16 (tetraspanin)
- TET8 (tetraspanin8)
- TET5 (tetraspanin5)
- AT1G13670 (uncharacterized protein)
- TET10 (tetraspanin10)
- TET15 (tetraspanin15)
- TET9 (tetraspanin9)
- TET3 (tetraspanin3)
- TET7 (tetraspanin7)

Genes annotated directly: involved in, IBA (7):
- AT2G23060 (Acyl-CoA N-acyltransferases (NAT) superfamily protein)
- AT2G30090 (Acyl-CoA N-acyltransferases (NAT) superfamily protein)
- AT3G22810 (auxin canalization protein (DUF828))
- AT5G43870 (auxin canalization protein (DUF828))
- AT5G47440 (auxin canalization protein (DUF828))
- AT5G67140 (F-box/RNI-like superfamily protein)
- AT5G67430 (Acyl-CoA N-acyltransferases (NAT) superfamily protein)

Shown not to apply (2):
- ABP1 : involved in, IMP PMID:25646447
- TGH (SWAP (Suppressor-of-White-APricot)/surp domain-containing protein): involved in, IMP PMID:16024589

Complexes and other annotated entities (84):
- SCF(TIR1) ubiquitin ligase complex, variant CUL2-RBX1B-ASK10: involved in, NAS PMID:18391211
- SCF(TIR1) ubiquitin ligase complex, variant CUL1-RBX1B-ASK20: involved in, NAS PMID:18391211
- SCF(TIR1) ubiquitin ligase complex, variant CUL2-RBX1A-ASK8: involved in, NAS PMID:18391211
- SCF(TIR1) ubiquitin ligase complex, variant CUL1-RBX1B-ASK5: involved in, NAS PMID:18391211
- SCF(TIR1) ubiquitin ligase complex, variant CUL2-RBX1A-ASK6: involved in, NAS PMID:18391211
- SCF(TIR1) ubiquitin ligase complex, variant CUL1-RBX1A-ASK13: involved in, NAS PMID:18391211
- SCF(TIR1) ubiquitin ligase complex, variant CUL1-RBX1A-ASK7: involved in, NAS PMID:18391211
- SCF(TIR1) ubiquitin ligase complex, variant CUL1-RBX1B-ASK8: involved in, NAS PMID:18391211
- SCF(TIR1) ubiquitin ligase complex, variant CUL2-RBX1A-ASK10: involved in, NAS PMID:18391211
- SCF(TIR1) ubiquitin ligase complex, variant CUL1-RBX1A-SKP1A: involved in, NAS PMID:18391211
- SCF(TIR1) ubiquitin ligase complex, variant CUL2-RBX1A-ASK19: involved in, NAS PMID:18391211
- SCF(TIR1) ubiquitin ligase complex, variant CUL2-RBX1A-ASK20: involved in, NAS PMID:18391211
- SCF(TIR1) ubiquitin ligase complex, variant CUL1-RBX1B-ASK16: involved in, NAS PMID:18391211
- SCF(TIR1) ubiquitin ligase complex, variant CUL2-RBX1B-ASK5: involved in, NAS PMID:18391211
- SCF(TIR1) ubiquitin ligase complex, variant CUL1-RBX1A-ASK11: involved in, NAS PMID:18391211
- SCF(TIR1) ubiquitin ligase complex, variant CUL1-RBX1A-ASK20: involved in, NAS PMID:18391211
- SCF(TIR1) ubiquitin ligase complex, variant CUL1-RBX1B-ASK18: involved in, NAS PMID:18391211
- SCF(TIR1) ubiquitin ligase complex, variant CUL1-RBX1B-ASK9: involved in, NAS PMID:18391211
- SCF(TIR1) ubiquitin ligase complex, variant CUL1-RBX1B-SKP1A: involved in, NAS PMID:18391211
- SCF(TIR1) ubiquitin ligase complex, variant CUL2-RBX1B-ASK13: involved in, NAS PMID:18391211
- SCF(TIR1) ubiquitin ligase complex, variant CUL1-RBX1B-ASK17: involved in, NAS PMID:18391211
- SCF(TIR1) ubiquitin ligase complex, variant CUL2-RBX1A-ASK7: involved in, NAS PMID:18391211
- SCF(TIR1) ubiquitin ligase complex, variant CUL2-RBX1A-ASK11: involved in, NAS PMID:18391211
- SCF(TIR1) ubiquitin ligase complex, variant CUL1-RBX1B-ASK6: involved in, NAS PMID:18391211
- SCF(TIR1) ubiquitin ligase complex, variant CUL1-RBX1B-ASK7: involved in, NAS PMID:18391211
- SCF(TIR1) ubiquitin ligase complex, variant CUL1-RBX1B-ASK19: involved in, NAS PMID:18391211
- SCF(TIR1) ubiquitin ligase complex, variant CUL1-RBX1A-ASK15: involved in, NAS PMID:18391211
- SCF(TIR1) ubiquitin ligase complex, variant CUL2-RBX1B-ASK9: involved in, NAS PMID:18391211
- SCF(TIR1) ubiquitin ligase complex, variant CUL1-RBX1B-ASK3: involved in, NAS PMID:18391211
- SCF(TIR1) ubiquitin ligase complex, variant CUL2-RBX1A-ASK18: involved in, NAS PMID:18391211
- SCF(TIR1) ubiquitin ligase complex, variant CUL2-RBX1A-ASK15: involved in, NAS PMID:18391211
- SCF(TIR1) ubiquitin ligase complex, variant CUL2-RBX1B-ASK16: involved in, NAS PMID:18391211
- SCF(TIR1) ubiquitin ligase complex, variant CUL1-RBX1A-ASK10: involved in, NAS PMID:18391211
- SCF(TIR1) ubiquitin ligase complex, variant CUL2-RBX1B-ASK15: involved in, NAS PMID:18391211
- SCF(TIR1) ubiquitin ligase complex, variant CUL1-RBX1B-ASK14: involved in, NAS PMID:18391211
- SCF(TIR1) ubiquitin ligase complex, variant CUL1-RBX1A-ASK16: involved in, NAS PMID:18391211
- SCF(TIR1) ubiquitin ligase complex, variant CUL2-RBX1B-ASK20: involved in, NAS PMID:18391211
- SCF(TIR1) ubiquitin ligase complex, variant CUL1-RBX1A-ASK21: involved in, NAS PMID:18391211
- SCF(TIR1) ubiquitin ligase complex, variant CUL2-RBX1B-ASK8: involved in, NAS PMID:18391211
- SCF(TIR1) ubiquitin ligase complex, variant CUL2-RBX1A-ASK3: involved in, NAS PMID:18391211
- SCF(TIR1) ubiquitin ligase complex, variant CUL1-RBX1B-ASK13: involved in, NAS PMID:18391211
- SCF(TIR1) ubiquitin ligase complex, variant CUL1-RBX1A-ASK6: involved in, NAS PMID:18391211
- SCF(TIR1) ubiquitin ligase complex, variant CUL2-RBX1A-ASK5: involved in, NAS PMID:18391211
- SCF(TIR1) ubiquitin ligase complex, variant CUL2-RBX1B-ASK14: involved in, NAS PMID:18391211
- SCF(TIR1) ubiquitin ligase complex, variant CUL1-RBX1A-ASK3: involved in, NAS PMID:18391211
- SCF(TIR1) ubiquitin ligase complex, variant CUL2-RBX1A-ASK14: involved in, NAS PMID:18391211
- SCF(TIR1) ubiquitin ligase complex, variant CUL2-RBX1A-SKP1A: involved in, NAS PMID:18391211
- SCF(TIR1) ubiquitin ligase complex, variant CUL1-RBX1B-ASK15: involved in, NAS PMID:18391211
- SCF(TIR1) ubiquitin ligase complex, variant CUL2-RBX1B-ASK3: involved in, NAS PMID:18391211
- SCF(TIR1) ubiquitin ligase complex, variant CUL2-RBX1B-SKP1B: involved in, NAS PMID:18391211
- SCF(TIR1) ubiquitin ligase complex, variant CUL1-RBX1A-ASK9: involved in, NAS PMID:18391211
- SCF(TIR1) ubiquitin ligase complex, variant CUL1-RBX1B-SKP1B: involved in, NAS PMID:18391211
- SCF(TIR1) ubiquitin ligase complex, variant CUL2-RBX1B-ASK6: involved in, NAS PMID:18391211
- SCF(TIR1) ubiquitin ligase complex, variant CUL1-RBX1A-SKP1B: involved in, NAS PMID:18391211
- SCF(TIR1) ubiquitin ligase complex, variant CUL2-RBX1A-ASK16: involved in, NAS PMID:18391211
- SCF(TIR1) ubiquitin ligase complex, variant CUL2-RBX1A-ASK9: involved in, NAS PMID:18391211
- SCF(TIR1) ubiquitin ligase complex, variant CUL2-RBX1A-ASK4: involved in, NAS PMID:18391211
- SCF(TIR1) ubiquitin ligase complex, variant CUL1-RBX1A-ASK17: involved in, NAS PMID:18391211
- SCF(TIR1) ubiquitin ligase complex, variant CUL2-RBX1B-ASK21: involved in, NAS PMID:18391211
- SCF(TIR1) ubiquitin ligase complex, variant CUL2-RBX1B-ASK4: involved in, NAS PMID:18391211
- SCF(TIR1) ubiquitin ligase complex, variant CUL2-RBX1A-ASK17: involved in, NAS PMID:18391211
- SCF(TIR1) ubiquitin ligase complex, variant CUL1-RBX1B-ASK10: involved in, NAS PMID:18391211
- SCF(TIR1) ubiquitin ligase complex, variant CUL2-RBX1A-ASK21: involved in, NAS PMID:18391211
- SCF(TIR1) ubiquitin ligase complex, variant CUL1-RBX1A-ASK4: involved in, NAS PMID:18391211
- SCF(TIR1) ubiquitin ligase complex, variant CUL1-RBX1B-ASK11: involved in, NAS PMID:18391211
- SCF(TIR1) ubiquitin ligase complex, variant CUL1-RBX1A-ASK5: involved in, NAS PMID:18391211
- SCF(TIR1) ubiquitin ligase complex, variant CUL2-RBX1B-ASK19: involved in, NAS PMID:18391211
- SCF(TIR1) ubiquitin ligase complex, variant CUL2-RBX1B-SKP1A: involved in, NAS PMID:18391211
- SCF(TIR1) ubiquitin ligase complex, variant CUL1-RBX1A-ASK12: involved in, NAS PMID:18391211
- SCF(TIR1) ubiquitin ligase complex, variant CUL2-RBX1B-ASK11: involved in, NAS PMID:18391211
- SCF(TIR1) ubiquitin ligase complex, variant CUL1-RBX1A-ASK18: involved in, NAS PMID:18391211
- SCF(TIR1) ubiquitin ligase complex, variant CUL2-RBX1A-ASK12: involved in, NAS PMID:18391211
- SCF(TIR1) ubiquitin ligase complex, variant CUL1-RBX1B-ASK21: involved in, NAS PMID:18391211
- SCF(TIR1) ubiquitin ligase complex, variant CUL2-RBX1B-ASK12: involved in, NAS PMID:18391211
- SCF(TIR1) ubiquitin ligase complex, variant CUL2-RBX1A-SKP1B: involved in, NAS PMID:18391211
- SCF(TIR1) ubiquitin ligase complex, variant CUL1-RBX1A-ASK19: involved in, NAS PMID:18391211
- SCF(TIR1) ubiquitin ligase complex, variant CUL2-RBX1B-ASK18: involved in, NAS PMID:18391211
- SCF(TIR1) ubiquitin ligase complex, variant CUL1-RBX1A-ASK14: involved in, NAS PMID:18391211
- SCF(TIR1) ubiquitin ligase complex, variant CUL1-RBX1B-ASK12: involved in, NAS PMID:18391211
- SCF(TIR1) ubiquitin ligase complex, variant CUL2-RBX1B-ASK17: involved in, NAS PMID:18391211
- SCF(TIR1) ubiquitin ligase complex, variant CUL1-RBX1B-ASK4: involved in, NAS PMID:18391211
- SCF(TIR1) ubiquitin ligase complex, variant CUL2-RBX1B-ASK7: involved in, NAS PMID:18391211
- SCF(TIR1) ubiquitin ligase complex, variant CUL2-RBX1A-ASK13: involved in, NAS PMID:18391211
- SCF(TIR1) ubiquitin ligase complex, variant CUL1-RBX1A-ASK8: involved in, NAS PMID:18391211
